# cataract 47

Organism: Drosophila melanogaster
Source: Alliance of Genome Resources disease annotations
Evidence codes: IEA electronic annotation

A cataract that has material basis in heterozygous mutation in the SLC16A12 gene on chromosome 10q23, characterized by progressive juvenile cataract with microcornea.

Associated genes (1):
- Mct1 (Monocarboxylate transporter 1): implicated via orthology, IEA based on SLC16A12 (Hsa)

Identifier: DOID:0070353
Synonyms: CJMG; CTRCT47; JUVENILE CATARACT-MICROCORNEA-RENAL GLUCOSURIA SYNDROME; juvenile cataract with microcornea; juvenile cataract with microcornea and glucosuria; SLC16A12-RELATED CONDITION
Parent terms: is a autosomal dominant disease; is a cataract; is a renal glycosuria
